Phenotype: abnormal actin cortical patch localization during mitosis
Species: Schizosaccharomyces pombe
Database: PomBase single-locus phenotype annotations
Description: A cellular process phenotype observed in the vegetative growth phase of the life cycle in which actin cortical patch localization is abnormal during mitosis.
Identifier: FYPO:0002373
Synonyms: abnormal actin cortical patch localisation during mitosis; abnormal actin cortical patch localization during mitosis during vegetative growth; abnormal actin cortical patch localization during mitotic nuclear division; abnormal actin patch localization during mitosis; abnormal actin patch localization during mitosis; abnormal F-actin patch localization during mitosis
Parent terms: is a abnormal actin cortical patch localization during vegetative growth

Genes whose perturbation gives this phenotype (4):
- tea1 (cell end marker Tea1): tea1delta (deletion, microscopy) PMID:15184402
- cdc12 (cytokinetic formin Cdc12): cdc12::ura4+ (disruption, Not assayed or wild type, microscopy) PMID:9105045; cdc12-299 (amino_acid_deletion_and_mutation, Not assayed or wild type, microscopy) PMID:8834798
- cdc15 (F-BAR domain protein Cdc15): cdc15-140 (unknown, Not assayed or wild type, microscopy) PMID:9649519; cdc15-287 (amino_acid_mutation, Not assayed or wild type, microscopy) PMID:8834798
- arp3 (ARP2/3 actin-organizing complex actin-related protein subunit Arp3): arp3-c1 (amino_acid_mutation, Not assayed or wild type, microscopy) PMID:8978671
